# retinitis pigmentosa 19

Organism: Rattus norvegicus
Source: Alliance of Genome Resources disease annotations
Evidence codes: IEA electronic annotation

A retinitis pigmentosa that has material basis in mutation in the ABCA4 gene on chromosome 1p22.

Associated genes (1):
- Abca4 (ATP binding cassette subfamily A member 4): implicated via orthology, IEA based on ABCA4 (Hsa)

Identifier: DOID:0110354
Synonyms: RP19
Parent terms: is a autosomal recessive disease; is a retinitis pigmentosa
